Organism: Rattus norvegicus
Source: Gene Ontology annotations
Aspect: molecular function
Further genes annotated only to more specific terms: 428
Evidence codes: IEA electronic annotation; IMP mutant phenotype; ISO sequence orthology

Genes annotated directly (4):
- Arhgdig (Rho GDP dissociation inhibitor gamma): enables, IEA; ISO
- Sirpa (signal-regulatory protein alpha): enables, IMP (occurs in macrophage; has input Rac1) PMID:16055727
- Syde1: enables, IEA; ISO
- Rgs12: enables, IEA; ISO

Genes annotated directly: enables, IEA (8):
Rgs14, Gpsm2, Rap1gap, Pcp2, Gpsm3, Notch4, Krit1, Gpsm1

Genes annotated directly: enables, ISO (5):
Dnaja3, Gopc, Hmgcr, Ralgds, Rap1gds1

GO term: GTPase regulator activity
Binds to and modulates the activity of a GTPase.
Identifier: GO:0030695
Parent terms: is a nucleoside-triphosphatase regulator activity
Child terms with annotated genes: guanyl-nucleotide exchange factor activity (212); guanyl-nucleotide exchange factor adaptor activity (2); GDP-dissociation inhibitor activity (18); GTPase inhibitor activity (4); GTPase activator activity (237)
